Set: Coats disease
Species: Homo sapiens
Database: Enrichr library Rare Diseases AutoRIF ARCHS4 Predictions
Set type: genes associated with a disease
Resource: https://amp.pharm.mssm.edu/geneshot/

Genes (200):
ABCD1 ACP2 ACSL1 AGPAT3 AMPD3 ANAPC2 ANXA11 AP5B1 AP5Z1 APH1A ARAP1 ARHGAP31 ARHGEF11 ARHGEF2 B4GALT5 BCL3 C1QC C3AR1 CAPG CAPNS1 CCR1 CCR5 CD68 CD81 CEBPB
CHMP4B CHPF2 CHST15 CLCN7 CLPTM1 CREG1 CSF1R CTDSP1 CTSA CTSB CTSD CTSH CTSL CTSZ CYFIP1 DENND5A DNM2 EHBP1L1 EHD1 EHD4 ELF4 ELL EMILIN2 ENG ESRRA
FBRS FCGRT FLII FLVCR2 FOSL2 FURIN GAA GAK GM2A GNAI2 GNB2 GNS GPR84 GRAMD1A GRINA GRN GSN H6PD HCK HELZ2 HEXB ICAM1 IER3 IFI30 IFNGR2
IGF2R IL13RA1 INF2 ISY1-RAB43 KHNYN LAMP1 LAP3 LASP1 LHFPL2 LILRB2 LILRB4 LITAF LRP1 LRP10 MAN2B1 MAPKAPK2 METRNL MGAT1 MINK1 MMP14 MOB3C MOGS MVP MYH9 MYO9B
N4BP1 NAGLU NCF2 NDST1 NFKB1 NFKB2 NINJ1 NPL NUCB1 OGDH OGFR OGFRL1 OSCAR PACSIN2 PFKFB3 PHRF1 PI4K2A PICALM PIK3R5 PILRA PIM3 PLAUR PLEKHM2 PLEKHO2 PLXNB2
PLXND1 PNPLA6 PPARD PPP1R12C PRKCD PSAP PTPN1 PXDC1 RAB20 RAB35 RAB5C RAB7B RAPGEF1 RASSF4 RELB RIPK1 RNF19B RNH1 RXRA SBNO2 SDF4 SEC61A1 SIGLEC1 SIGLEC9 SIRPA
SLC15A3 SLC16A3 SLC38A10 SNX9 SPHK1 SPSB1 SQOR SQSTM1 SRC STAT6 STK40 SUPT6H SZRD1 TAOK2 TBC1D2B TCIRG1 TEP1 TFE3 TGFBR2 TGOLN2 TICAM1 TLN1 TLR2 TLR4 TMBIM1
TMEM127 TMEM63B TNFAIP2 TNFRSF1A TNFRSF1B TNIP1 TNS3 TOM1 TPCN1 TPP1 TRIM25 TRIP10 TYMP UNC93B1 UPF1 USF2 USP12 VASP WDR1 WDR81 ZC3H12A ZDHHC5 ZNF710 ZNF865 ZYX
